Gene list: abnormality of the spinal cord
Species: Homo sapiens
Database: Harmonizome dataset HPO Gene-Disease Associations
Link: http://compbio.charite.de/hpoweb/showterm?id=HP:0002143
Set type: phenotype
Association: gene-phenotype associations by mapping disease genes to disease phenotypes
Measurement: association by data aggregation

Genes (155):
ACVRL1, AKT1, AMER1, APOE, APP, ARID1A, ARID1B, ARSB, ARVCF, ATXN1, ATXN2, ATXN3, B3GALNT2, B3GALT6, B3GLCT, BAZ1B, BMPER, BMS1, BRAF, BRCA2, BRIP1, CCBE1, CCNQ, CCT5, CHRNG,
CLIP2, COL2A1, COMP, COMT, CREBBP, CUL7, DACT1, DDR2, DLL3, DNA2, ELN, ENG, ERCC4, EXT1, EXT2, FANCA, FANCB, FANCC, FANCD2, FANCE, FANCF, FANCG, FANCI, FANCL, FANCM,
FBN1, FKRP, FKTN, FLNA, FLNB, FRAS1, FREM2, FUZ, GALNS, GCLC, GDF3, GDF6, GLB1, GMPPB, GNPTAB, GP1BB, GRIP1, GTF2I, GTF2IRD1, H19, HES7, HIRA, HMGA2, HOXD13, IDS,
IGF2, IKBKG, INPP5E, IRF6, KCNQ1OT1, KIF22, LARGE1, LEMD3, LFNG, LIG4, LIMK1, LMX1B, MAN2B1, MASP1, MEOX1, MESP2, MNX1, MYH3, NF1, NF2, NME1, NOTCH2, NRAS, NSDHL, NSUN2,
OFD1, PALB2, PAX3, PHEX, PHGDH, PIK3CA, PLP1, PNPLA6, POLG, POMGNT1, POMT1, POMT2, PORCN, PRPS1, PSAT1, PSEN1, PTCH1, PTCH2, PTPN11, RAB23, RAD51C, RAF1, RBM8A, RECQL4, RFC2,
RMRP, RUNX2, SALL4, SC5D, SETX, SH2B1, SLC25A19, SLC26A2, SLX4, SMAD3, SMARCA4, SMARCB1, SMARCE1, SOX11, SQSTM1, SUFU, TBL2, TBX1, TBX6, TGFB2, TMEM216, TNFRSF11A, TNXB, TRPV4, UFD1,
VANGL1, VANGL2, VHL, WNT7A, ZSWIM6
